GO term: CoA-transferase activity
Species: Macaca mulatta
Database: Gene Ontology annotations
Description: Catalysis of the transfer of a coenzyme A (CoA) group from one compound (donor) to another (acceptor).
Identifier: GO:0008410
Parent terms: is a transferase activity, transferring sulphur-containing groups
Child terms with annotated genes: succinyl-CoA:3-oxo-acid CoA-transferase activity (1); propionate CoA-transferase activity (1); succinate-hydroxymethylglutarate CoA-transferase activity (1)
Aspect: molecular function
Evidence codes: IEA electronic annotation

Genes annotated directly (2):
- OXCT1 (3-oxoacid CoA-transferase 1): enables, IEA
- SUGCT (succinyl-CoA:glutarate-CoA transferase): enables, IEA

Further genes annotated to more specific terms (1):
- ACSM3 (acyl-CoA synthetase medium chain family member 3)
